Organism: Homo sapiens
Source: TransmiR v3, ChIP-seq

Level 1: binding at a predicted promoter (1):
- hsa-mir-12136

Level 2: binding at a promoter supported by high-throughput data (1):
hsa-mir-7160

Transcription factor: HOXA9 (homeobox A9)
